Gene list: TAS2R50 IDG GPCR ARCHS4 coexpression
Species: Homo sapiens
Database: Enrichr library ARCHS4 IDG Coexp
Set type: genes whose expression correlates most with the named gene across public RNA-seq samples
Resource: http://amp.pharm.mssm.edu/archs4

Genes (299):
ABI2, AC003989.3, AC004813.1, AC006026.1, AC006033.22, AC006116.13, AC006461.2, AC007899.3, AC010886.2, AC016691.2, AC090958.5, AC105339.1, AC124914.3, ACTR3B, ADAM20, ADAM32, AIRE, AJAP1, ALG10, ALG5, ANAPC10P1, ANKRD36, ANKRD36C, AP000769.1, AP004289.2,
AP3S2, ARHGEF7, ARID1B, ARMCX4, ARNT2, ASTN2, ATP5F1D, ATP8A2P2, ATP9B, B3GALT2, BAZ2B, BCORP1, BLOC1S6, BMS1P13, BNIP3P40, BRD8, BRWD1, BTBD8, C1QTNF7, C8orf34, CACNA1E, CACNG8, CBX5P1, CCDC144A, CCDC169,
CCDC88A, CCL3P1, CCNJ, CCT6B, CD82, CDH8, CDK12, CH17-64J14.6, CHD7, CHIA, CIB3, CICP24, CLCA3P, CNKSR3, CPEB2, CRCP, CYP46A1, DBX1, DCAF13P1, DDHD1, DST, EEF1A1P32, EFCAB13, ERLEC1P1, FAM114A2,
FAM163A, FAM204A, FAM228B, FAM78B, FAM9C, FBXO15, FCF1P5, FGD6, FIGN, FMR1, FNTAP2, FRK, FRYL, FSIP2, FTH1P24, FTH1P25, FUNDC2P2, GCNT7, GLCCI1, GPATCH2L, GPR150, GRIK2, GYG1P1, HAUS1P3, HERC1,
HERC3, HES2, HMGB1P35, HMGB1P7, HMGB3P14, HMGB3P7, HSP90AA6P, HSPB9, HTN3, HTR1DP1, HTR5BP, IFT81, IGSF5, IHO1, INMT-MINDY4, INTU, IQCC, JDP2, JMY, KANSL1, KATNAL1, KB-1562D12.2, KLHL29, KRT8P34, KRT8P50,
KRTAP4-16, L2HGDH, LA16C-306E5.1, LARP1B, LCORL, LHX8, LRIT3, LRP2BP, LRRC37A3, LRRC53, LRRC7, LRRN3, LRTM3, LUC7L2, MAGI2, MIER3, MIPOL1, MKLN1, MMAA, MPLKIP, MRPS21P3, MS4A2, MTAP, MTCO1P15, MTCO3P21,
MYLK3, MYT1L, NCBP1, NCBP2, NDST3, NEK9, NMNAT1, NOP56P2, NOPCHAP1, NOVA1, NUP35, OPHN1, OR2W6P, OR51B6, OR52D1, OR52H1, ORC4, OTP, PALM2AKAP2, PCDHB18P, PCMTD1P2, PHACTR2P1, PHB1P5, PLCL1, PMS1,
PNMA6A, POU5F2, PPFIA1, PPM1AP1, PPM1L, PRAC1, PRELID1P3, PRKN, PROKR1, PRR23D1, R3HDM1, RAB40AL, RALGAPA1, RALYL, RANBP17, RARB, RB1CC1, REV3L, RGS17, RGS7, RGS8, RHBDL2, RP11-1017G21.3, RP11-10L12.2, RP11-124L9.2,
RP11-129B9.1, RP11-18B3.2, RP11-311B14.1, RP11-317B17.4, RP11-328C8.2, RP11-33E24.3, RP11-342L8.2, RP11-360O19.5, RP11-451F14.1, RP11-452D2.2, RP11-467J12.2, RP11-476C8.2, RP11-553D4.2, RP11-574E24.3, RP11-577N1.2, RP11-597G23.1, RP11-601H16.1, RP11-681L4.2, RP11-697E2.7, RP11-747H12.5, RP11-759F5.1, RP11-819M15.1, RP11-93M12.1, RP11-95J11.1, RP4-665N4.4,
RP5-1049G16.4, RP5-1073F15.1, RPAP2, RPL12P30, RPL21P119, RPL26P3, RPL35P6, SCAF11, SCAI, SCN3A, SDHCP3, SECISBP2, SESN3, SFT2D2, SIGLECL1, SLC10A4, SLC16A7, SLC25A14, SLC9A4, SMAD2, SMG1, SMG1P1, SMG1P3, SMG1P5, SMNDC1,
SNAPC3, SNX18P1Y, SORCS1, SPATA31F3, SPATS2, SPG11, SRD5A1, ST6GAL2, STOX2, STX19, STXBP3, TAS2R18P, TAS2R30, TCAF1P1, TCF12, TESC, TGDS, TMC7, TMEM232, TMPRSS11BNL, TNPO1P1, TUBA1C, TUBB8P2, U51561.1, UBE3A,
USP33, USP6NL, VCPKMT, VEZF1, VN1R76P, VPS33A, VPS8, VTA1, WDPCP, XXBAC-BCX105G6.12, XXBAC-BPG32J3.22, YEATS2, YY2, ZBTB20, ZBTB8B, ZC3H12C, ZC3H6, ZNF207, ZNF264, ZNF37A, ZNF426, ZNF454, ZNF493, ZNF780B
